# snoRNA binding

Organism: Dictyostelium discoideum
Source: Gene Ontology annotations
Aspect: molecular function
Evidence codes: IBA biological aspect of ancestor; IDA direct assay; IEA electronic annotation; ISS sequence or structural similarity

Binding to a small nucleolar RNA.

Genes annotated directly (14):
- bysl (hypothetical protein): enables, IBA
- DDB_G0268098 (hypothetical protein): enables, IEA; IBA
- DDB_G0269284 (hypothetical protein): enables, IDA PMID:27997579
- DDB_G0285875 (BP28, C-terminal domain-containing protein): enables, ISS; IBA
- imp3 (U3 small nucleolar ribonucleoprotein protein): enables, IBA; ISS PMID:561722
- imp4 (U3 small nucleolar ribonucleoprotein protein): enables, ISS; IBA
- nol5a (NOP5 family protein): enables, IEA; IBA
- nola3 (H/ACA RNP complex subunit 3): enables, IEA
- nop14 (U3 small nucleolar ribonucleoprotein): enables, ISS
- sf3a3 (C2H2-type zinc finger-containing protein): enables, IBA
- utp13 (U3 small nucleolar ribonucleoprotein): enables, ISS
- utp15 (U3 small nucleolar ribonucleoprotein): enables, ISS
- utp6 (U3 small nucleolar ribonucleoprotein): enables, IEA; ISS
- wdr3 (U3 small nucleolar ribonucleoprotein): enables, IBA

Further genes annotated to more specific terms (5):
nola1, DDB_G0293412, nola2, DDB_G0290181, DDB_G0289235

Identifier: GO:0030515
Parent terms: is a RNA binding
Child terms with annotated genes: U3 snoRNA binding (5); box H/ACA snoRNA binding (2)
